# 15467184-Table3a

Organism: Homo sapiens
Source: Harmonizome dataset GeneSigDB Published Gene Signatures
Set type: PubMedID
Association: gene-PubMedID associations by PubMedID of publication reporting gene signature
Measurement: association by data aggregation

Genes (30):
- CLK2 (CDC like kinase 2)
- CNKSR1 (connector enhancer of kinase suppressor of Ras 1)
- CNP (2',3'-cyclic nucleotide 3' phosphodiesterase)
- COQ4 (coenzyme Q4)
- DCTN1 (dynactin subunit 1)
- ELF3 (E74 like ETS transcription factor 3)
- GPAT3 (glycerol-3-phosphate acyltransferase 3)
- GRN (granulin precursor)
- GTSE1 (G2 and S-phase expressed 1)
- ID3 (inhibitor of DNA binding 3)
- LIPG (lipase G, endothelial type)
- LTBR (lymphotoxin beta receptor)
- NDUFV1 (NADH:ubiquinone oxidoreductase core subunit V1)
- NR2C1 (nuclear receptor subfamily 2 group C member 1)
- PMVK (phosphomevalonate kinase)
- POMGNT1 (protein O-linked mannose N-acetylglucosaminyltransferase 1 (beta 1,2-))
- PPRC1 (PPARG related coactivator 1)
- PRSS21 (serine protease 21)
- PRSS3 (serine protease 3)
- RNF167 (ring finger protein 167)
- SLC44A4 (solute carrier family 44 member 4)
- SLC66A1 (solute carrier family 66 member 1)
- SPAG16 (sperm associated antigen 16)
- SPTAN1 (spectrin alpha, non-erythrocytic 1)
- SUOX (sulfite oxidase)
- TFB2M (transcription factor B2, mitochondrial)
- TFPT (TCF3 fusion partner)
- TMEM106C (transmembrane protein 106C)
- TRERF1 (transcriptional regulating factor 1)
- ZNF212 (zinc finger protein 212)

Study: PMID:15467184
Link: http://genesigdb.org/genesigdb/signaturedetail.jsp?signatureId=15467184-Table3a
